Gene set: MECP2
Species: Homo sapiens
Database: Enrichr library BioPlex 2017
Set type: proteins that physically interact with the named protein or belong to its complex
Resource: http://bioplex.hms.harvard.edu/

Genes (92):
- CENPV (centromere protein V)
- RPL3 (ribosomal protein L3)
- RRP8 (ribosomal RNA processing 8)
- BBX (BBX high mobility group box domain containing)
- KPNA3 (karyopherin subunit alpha 3)
- TAF1A (TATA-box binding protein associated factor, RNA polymerase I subunit A)
- C18ORF21
- RPL27 (ribosomal protein L27)
- NLE1 (notchless homolog 1)
- RPL29 (ribosomal protein L29)
- TAF1B (TATA-box binding protein associated factor, RNA polymerase I subunit B)
- NSD1 (nuclear receptor binding SET domain protein 1)
- H2BC18 (H2B clustered histone 18)
- DDX56 (DEAD-box helicase 56)
- DDX31 (DEAD-box helicase 31)
- DDX54 (DEAD-box helicase 54)
- RPL13 (ribosomal protein L13)
- DGCR8 (DGCR8 microprocessor complex subunit)
- NOL6 (nucleolar protein 6)
- RPS8 (ribosomal protein S8)
- TAF1D (TATA-box binding protein associated factor, RNA polymerase I subunit D)
- RPL8 (ribosomal protein L8)
- TOP3A (DNA topoisomerase III alpha)
- DDX21 (DExD-box helicase 21)
- METAP2 (methionyl aminopeptidase 2)
- DDX24 (DEAD-box helicase 24)
- NOP16 (NOP16 nucleolar protein)
- GTPBP4 (GTP binding protein 4)
- NOP2 (NOP2 nucleolar protein)
- BRIX1 (biogenesis of ribosomes BRX1)
- CEBPZ (CCAAT enhancer binding protein zeta)
- ZNF483 (zinc finger protein 483)
- H1-6 (H1.6 linker histone, cluster member)
- ZNF593 (zinc finger protein 593)
- RPL18 (ribosomal protein L18)
- RPLP2 (ribosomal protein lateral stalk subunit P2)
- RRP7A (ribosomal RNA processing 7 homolog A)
- RPL36 (ribosomal protein L36)
- FXR2 (FMR1 autosomal homolog 2)
- NOC2L (NOC2 like nucleolar associated transcriptional repressor)
- RPP40 (ribonuclease P/MRP subunit p40)
- RPL26L1 (ribosomal protein L26 like 1)
- RPF2 (ribosome production factor 2 homolog)
- PDCD11 (programmed cell death 11)
- HIRA (histone cell cycle regulator)
- ITGB3BP (integrin subunit beta 3 binding protein)
- RBM28 (RNA binding motif protein 28)
- TAF1C (TATA-box binding protein associated factor, RNA polymerase I subunit C)
- TWNK (twinkle mtDNA helicase)
- BAZ1A (bromodomain adjacent to zinc finger domain 1A)
- NAT10 (N-acetyltransferase 10)
- SPOUT1 (SPOUT domain containing methyltransferase 1)
- RPL10A (ribosomal protein L10a)
- WDR36 (WD repeat domain 36)
- ESF1 (ESF1 nucleolar pre-rRNA processing protein)
- MYBBP1A (MYB binding protein 1a)
- ZNF800 (zinc finger protein 800)
- CHMP1A (charged multivesicular body protein 1A)
- PWP2 (PWP2 small subunit processome component)
- RIOX2 (ribosomal oxygenase 2)
- RPL15 (ribosomal protein L15)
- FCF1 (FCF1 rRNA-processing protein)
- RRP1B (ribosomal RNA processing 1B)
- LENG8 (leukocyte receptor cluster member 8)
- GTPBP10 (GTP binding protein 10)
- RPL12 (ribosomal protein L12)
- TRMT1L (tRNA methyltransferase 1L)
- NVL (nuclear VCP like)
- ZCCHC17 (zinc finger CCHC-type containing 17)
- TFB1M (transcription factor B1, mitochondrial)
- RPL5 (ribosomal protein L5)
- NOL8 (nucleolar protein 8)
- DDX51 (DEAD-box helicase 51)
- URB2 (URB2 ribosome biogenesis homolog)
- URB1 (URB1 ribosome biogenesis factor)
- MKI67 (marker of proliferation Ki-67)
- SDAD1 (SDA1 domain containing 1)
- RPL7A (ribosomal protein L7a)
- NKAPD1 (NKAP domain containing 1)
- GNL2 (G protein nucleolar 2)
- TEX10 (testis expressed 10)
- RPL32 (ribosomal protein L32)
- RMP64 (ribonuclease MRP subunit p64)
- RPL17 (ribosomal protein L17)
- ZNF354A (zinc finger protein 354A)
- SRBD1 (S1 RNA binding domain 1)
- TRIP12 (thyroid hormone receptor interactor 12)
- SRSF8 (serine and arginine rich splicing factor 8)
- KPNA4 (karyopherin subunit alpha 4)
- RBAK (RB associated KRAB zinc finger)
- BLM (BLM RecQ like helicase)
- EIF2AK2 (eukaryotic translation initiation factor 2 alpha kinase 2)
